Organism: Homo sapiens
Source: Harmonizome dataset GeneRIF Biological Term Annotations
Set type: biological term
Association: gene-biological term associations from literature-supported statements describing functions of genes
Measurement: association by literature curation

Genes (16):
- NFE2L2 (NFE2 like bZIP transcription factor 2)
- TNFSF10 (TNF superfamily member 10)
- MTHFR (methylenetetrahydrofolate reductase)
- GHR (growth hormone receptor)
- ITGA4 (integrin subunit alpha 4)
- IL7 (interleukin 7)
- IFNG (interferon gamma)
- CBS (cystathionine beta-synthase)
- ITGAL (integrin subunit alpha L)
- IER3 (immediate early response 3)
- PIGR (polymeric immunoglobulin receptor)
- IL9 (interleukin 9)
- COL18A1 (collagen type XVIII alpha 1 chain)
- HLA-G (major histocompatibility complex, class I, G)
- IL5 (interleukin 5)
- TSN (translin)

Gene list: get
